fascioliasis
Homo sapiens, Rat Genome Database disease ontology annotations

A parasitic helminthiasis infectious disease that involves parasitic infection of the bile ducts of the liver by Fasciola hepatica or Fasciola gigantica. During the acute phase, manifestations include abdominal pain, hepatomegaly, fever, vomiting, diarrhea, urticaria and eosinophilia. Occasionally, infection occurs in intestinal wall, lungs, subcutaneous tissue, and pharyngeal mucosa.

Identifier: DOID:885
Synonyms: Fasciola hepatica infection; infection by Fasciola; liver flukes; sheep liver fluke infection
Parent terms: is a bile duct disease; is a fasciolopsiasis; is a Parasitic Liver Diseases
Evidence codes: ISO sequence orthology

Genes annotated directly (2):
- CTSB (cathepsin B): ISO PMID:19696938
- GLUD1 (glutamate dehydrogenase 1): ISO PMID:10431747
